microRNA set: meiosis I (GO:0007127)
Species: Rattus norvegicus
Database: miEAA, GO Annotations indirect mature

microRNAs (3):
rno-miR-221-3p, rno-miR-222-3p, rno-miR-24-3p
